Compound: TEGASEROD
Species: Homo sapiens
Database: Probes & Drugs

Targets (56):
- NR1I2 (nuclear receptor subfamily 1 group I member 2): biochemical pActivity 4.82
- AVPR1A (arginine vasopressin receptor 1A): biochemical pActivity 4.67
- OPRK1 (opioid receptor kappa 1): biochemical pActivity 5.31
- PDE4D (phosphodiesterase 4D): biochemical pActivity 4.72
- TBXA2R (thromboxane A2 receptor): biochemical pActivity 5.08
- MC4R (melanocortin 4 receptor): biochemical pActivity 5.27
- RAD52 (RAD52 DNA repair protein): biochemical pActivity 4.78
- HTR2A (5-hydroxytryptamine receptor 2A): antagonist; biochemical pActivity 6.56; cellular pActivity 5.82
- SLC6A3 (solute carrier family 6 member 3): biochemical pActivity 5.45
- PGR (progesterone receptor): biochemical pActivity 4.68
- SLC6A4 (solute carrier family 6 member 4): biochemical pActivity 5.52
- KCNH2 (potassium voltage-gated channel subfamily H member 2): biochemical pActivity 5.32
- ADRB1 (adrenoceptor beta 1): biochemical pActivity 5.28
- ADRA1A (adrenoceptor alpha 1A): biochemical pActivity 5.79; cellular pActivity 5.81
- HTR2B (5-hydroxytryptamine receptor 2B): antagonist; biochemical pActivity 8.4; cellular pActivity 6.46
- ADRB2 (adrenoceptor beta 2): biochemical pActivity 5.13
- OPRM1 (opioid receptor mu 1): biochemical pActivity 5.55
- HTR4 (5-hydroxytryptamine receptor 4): antagonist, partial agonist; biochemical pActivity 8.0; cellular pActivity 8.5; drug target
- HTR2C (5-hydroxytryptamine receptor 2C): antagonist; biochemical pActivity 6.56
- AGTR1 (angiotensin II receptor type 1): biochemical pActivity 5.75
- AVPR2 (arginine vasopressin receptor 2): biochemical pActivity 4.69
- CNR1 (cannabinoid receptor 1): biochemical pActivity 5.0
- GABRA1 (gamma-aminobutyric acid type A receptor subunit alpha1): biochemical pActivity 4.89
- MAOA (monoamine oxidase A): biochemical pActivity 4.63
- PAX8 (paired box 8): cellular pActivity 4.91
- HTR1D (5-hydroxytryptamine receptor 1D): biochemical pActivity 7.3
- SIGMAR1 (sigma receptor chaperone 1): biochemical pActivity 6.75
- DRD5 (dopamine receptor D5): biochemical pActivity 5.38
- DRD1 (dopamine receptor D1): biochemical pActivity 6.08; cellular pActivity 6.47
- ADRA2A (adrenoceptor alpha 2A): biochemical pActivity 6.28; cellular pActivity 5.25
- ADRA2B (adrenoceptor alpha 2B): biochemical pActivity 5.51
- PTGS1 (prostaglandin-endoperoxide synthase 1): biochemical pActivity 5.14
- DRD2 (dopamine receptor D2): biochemical pActivity 6.02
- DRD3 (dopamine receptor D3): biochemical pActivity 5.46
- ADORA3 (adenosine A3 receptor): biochemical pActivity 4.82
- MLNR (motilin receptor): biochemical pActivity 4.79
- MC3R (melanocortin 3 receptor): biochemical pActivity 4.94
- SLC6A2 (solute carrier family 6 member 2): biochemical pActivity 6.44
- ADRA2C (adrenoceptor alpha 2C): biochemical pActivity 6.11
- DRD4 (dopamine receptor D4): biochemical pActivity 6.45
- HTR7 (5-hydroxytryptamine receptor 7): biochemical pActivity 6.1
- ADRB3 (adrenoceptor beta 3): biochemical pActivity 5.26
- TMEM97 (transmembrane protein 97): biochemical pActivity 7.24
- NPY1R (neuropeptide Y receptor Y1): biochemical pActivity 4.94
- UBE2N (ubiquitin conjugating enzyme E2 N): biochemical pActivity 5.0
- HTR1A (5-hydroxytryptamine receptor 1A): biochemical pActivity 7.08; cellular pActivity 6.06
- PTGS2 (prostaglandin-endoperoxide synthase 2): biochemical pActivity 4.82
- HTR6 (5-hydroxytryptamine receptor 6): biochemical pActivity 6.48
- CHRM2 (cholinergic receptor muscarinic 2): biochemical pActivity 5.18
- HTR3A (5-hydroxytryptamine receptor 3A): biochemical pActivity 5.42
- ADRA1D (adrenoceptor alpha 1D): biochemical pActivity 5.79
- HRH3 (histamine receptor H3): biochemical pActivity 4.57
- HTR5A (5-hydroxytryptamine receptor 5A): biochemical pActivity 6.71
- GHSR (growth hormone secretagogue receptor): biochemical pActivity 4.95
- ADRA1B (adrenoceptor alpha 1B): biochemical pActivity 5.58
- GRIN1 (glutamate ionotropic receptor NMDA type subunit 1): biochemical pActivity 4.8
